Gene set: Ectromelia virus ERPV profilin-like protein
Species: Homo sapiens
Database: Enrichr library Virus-Host PPI P-HIPSTer 2020
Set type: human proteins that interact, or are predicted to interact, with a virus or viral protein
Resource: http://phipster.org/

Genes (67):
- ACTA1 (actin alpha 1, skeletal muscle)
- ACTA2 (actin alpha 2, smooth muscle)
- ACTB (actin beta)
- ACTBL2 (actin beta like 2)
- ACTC1 (actin alpha cardiac muscle 1)
- ACTG1 (actin gamma 1)
- ACTG2 (actin gamma 2, smooth muscle)
- ACTL10 (actin like 10)
- ACTL6A (actin like 6A)
- ACTL7A (actin like 7A)
- ACTL7B (actin like 7B)
- ACTR1A (actin related protein 1A)
- ACTR2 (actin related protein 2)
- ACTR3C (actin related protein 3C)
- ANTXRL (ANTXR like)
- APP (amyloid beta precursor protein)
- ARRB2 (arrestin beta 2)
- BAG3 (BAG cochaperone 3)
- BAG6 (BAG cochaperone 6)
- CD8A (CD8 subunit alpha)
- CSNK2A1 (casein kinase 2 alpha 1)
- DIAPH1 (diaphanous related formin 1)
- DYNLL1 (dynein light chain LC8-type 1)
- EGFR (epidermal growth factor receptor)
- ELAVL1 (ELAV like RNA binding protein 1)
- ENAH (ENAH actin regulator)
- EP300 (EP300 lysine acetyltransferase)
- EZR (ezrin)
- FASLG (Fas ligand)
- FN1 (fibronectin 1)
- GRB2 (growth factor receptor bound protein 2)
- HOXD8 (homeobox D8)
- HSPA4 (heat shock protein family A (Hsp70) member 4)
- HSPA8 (heat shock protein family A (Hsp70) member 8)
- HTT (huntingtin)
- IRS4 (insulin receptor substrate 4)
- KMT2B (lysine methyltransferase 2B)
- LMTK3 (lemur tail kinase 3)
- MEX3C (mex-3 RNA binding family member C)
- MYC (MYC proto-oncogene, bHLH transcription factor)
- PCLO (piccolo presynaptic cytomatrix protein)
- PFN1 (profilin 1)
- PFN2 (profilin 2)
- PFN3 (profilin 3)
- PFN4 (profilin family member 4)
- POTEE (POTE ankyrin domain family member E)
- POTEF (POTE ankyrin domain family member F)
- POTEKP (POTE ankyrin domain family member K, pseudogene)
- RBM20 (RNA binding motif protein 20)
- SQSTM1 (sequestosome 1)
- SRC (SRC proto-oncogene, non-receptor tyrosine kinase)
- SRPK2 (SRSF protein kinase 2)
- STAT1 (signal transducer and activator of transcription 1)
- STAT3 (signal transducer and activator of transcription 3)
- STMN4 (stathmin 4)
- SUMO2 (small ubiquitin like modifier 2)
- TP53 (tumor protein p53)
- TRIB3 (tribbles pseudokinase 3)
- TRIM28 (tripartite motif containing 28)
- VARS1 (valyl-tRNA synthetase 1)
- VASP (vasodilator stimulated phosphoprotein)
- VCAM1 (vascular cell adhesion molecule 1)
- WAS (WASP actin nucleation promoting factor)
- WASF2 (WASP family member 2)
- WASL (WASP like actin nucleation promoting factor)
- WIPF2 (WAS/WASL interacting protein family member 2)
- ZIC5 (Zic family zinc finger 5)
